Gene list: clic5
Organism: Homo sapiens
Source: Harmonizome dataset GeneRIF Biological Term Annotations
Set type: biological term
Association: gene-biological term associations from literature-supported statements describing functions of genes
Measurement: association by literature curation
chloride intracellular channel 5. This gene encodes a member of the chloride intracellular channel (CLIC) family of chloride ion channels. The encoded protein associates with actin-based cytoskeletal structures and may play a role in multiple processes including hair cell stereocilia formation, myoblast proliferation and glomerular podocyte and endothelial cell maintenance. Alternatively spliced transcript variants encoding multiple isoforms have been observed for this gene. [provided by RefSeq, Dec 2011] (NCBI Entrez Gene Database, 53405)

Genes (3):
CLIC1 CLIC4 CLIC5
